MP:0000439 enlarged cranium
Mus musculus, Enrichr library MGI Mammalian Phenotype 2017

Set type: genes associated with a phenotype

Genes (10):
Jam3, Gli3, Ccn3, Col18a1, Stra6, Hydin, Amer1, L1cam, Plcb1, Dnah5
